Organism: Homo sapiens
Source: Enrichr library Rare Diseases AutoRIF ARCHS4 Predictions
Set type: genes associated with a disease
Resource: https://amp.pharm.mssm.edu/geneshot/

Genes (200):
ABCC1, ABCD1, ACIN1, ACSL1, ACTR2, ADAR, AGPAT3, AKT1, AMPD3, ANAPC2, ANO6, ANXA11, AP5B1, AP5Z1, APH1A, ARAP1, ARHGAP31, ARHGEF11, ARHGEF18, ARHGEF2, ATXN2L, B4GALT5, BCL3, BLTP2, CCDC71,
CEBPB, CHMP4B, CHPF2, CHST11, CIC, CLASRP, CLCN7, CMTR1, CTDSP1, CTSA, CTSZ, CYTH1, DENND4B, DENND5A, DHX58, DNM2, DOCK2, DOT1L, EHBP1L1, EHD1, ELF4, ELL, EMILIN2, EML3, FAM120A,
FAM53B, FBRS, FCGRT, FLII, FOSL2, FURIN, GAA, GAK, GBP2, GNAI2, GNS, GRAMD1A, GRINA, GRK2, GRN, HELZ2, HTT, ICAM1, IFNGR2, IGF2R, IL10RA, IL13RA1, INPPL1, ISY1-RAB43, KDM2A,
KDM5C, KHNYN, KLF13, LAMP1, LILRB2, LRP10, MAFG, MAN2B1, MAP3K11, MAP3K3, MAPKAPK2, MBD2, MCL1, MED15, MGAT1, MINK1, MOB3C, MOGS, MSC, MSN, MVP, MYH9, MYO9B, N4BP1, NAGLU,
NFKB1, NFKB2, NINJ1, NLRC5, NOP9, NOTCH2, NPLOC4, NUCB1, OGFR, PACSIN2, PARP10, PARP4, PBX2, PFKFB3, PHRF1, PICALM, PIK3R5, PIM3, PLEKHM2, PLEKHO2, PNPLA6, PPP1R18, PPP1R9B, PPP6R1, PRKCD,
PSAP, PTPN1, PTPRJ, RAB35, RAB5C, RAPGEF1, RELB, REXO1, RIPK1, RNF169, RNF19B, RXRA, SBNO2, SDF4, SEC16A, SEC61A1, SEPTIN9, SIRPA, SLC15A3, SLC38A10, SMCR8, SPSB1, SQOR, SRCAP, ST3GAL4,
STAT5A, STAT6, STK40, STX11, SUN2, SUPT6H, SZRD1, TAOK2, TAP1, TBC1D2B, TCIRG1, TEP1, TFE3, TGFB1, TGOLN2, TICAM1, TLN1, TLR2, TMBIM1, TMEM127, TMEM259, TNFAIP2, TNFRSF14, TNFRSF1A, TNFRSF1B,
TNIP1, TOM1, TPCN1, TPP1, TRAF1, TRAPPC10, TRIM25, TRIP12, TTYH3, TYK2, UBR4, UNC93B1, UPF1, USF2, USP12, USP19, VASP, WDR1, WDR81, ZC3H12A, ZDHHC5, ZNF592, ZNF710, ZNFX1, ZSWIM8

Set: Malignant melanoma childhood
